Phenotype: benzaldehyde chemotaxis defective
Species: Caenorhabditis elegans
Database: WormBase phenotype annotations
Description: Failure to execute the characteristic response to benzaldehyde as defined by control animals. In C.elegans benzaldehyde is typically attractive.
Identifier: WBPhenotype:0000302
Parent terms: is a AWC odorant chemotaxis defective; is a benzaldehyde chemotaxis variant

Genes whose perturbation gives this phenotype (16):
- che-3 (Cytoplasmic dynein 2 heavy chain 1): (allele) WBPaper00041842
- daf-10 (Intraflagellar transport protein 122 homolog): (allele) WBPaper00065948
- daf-11 (Receptor-type guanylate cyclase daf-11;guanylate cyclase): (allele) WB:WBVar00088554
- daf-25 (Dauer abnormal formation protein 25): (allele) WBPaper00037841
- egl-32: (allele) WBPaper00004310
- gpc-1 (Guanine nucleotide-binding protein subunit gamma): (RNAi) WBPaper00032878
- gpc-2 (G protein gamma domain-containing protein): (RNAi) WBPaper00032878
- kap-1 (Kinesin-associated protein): (allele) WBPaper00027116
- odr-1 (guanylate cyclase): (allele) WBPaper00001786
- odr-2 (Homolog of Odr-2 (Two);Protein quiver;Protein sleepless): (allele) WBPaper00001786
- odr-3 (Guanine nucleotide-binding protein alpha-17 subunit): (allele) WBPaper00001786
- odr-4 (Odorant response abnormal protein 4): (allele) WBPaper00001786
- odr-5: (allele) WBPaper00001786
- odr-6: (allele) WBPaper00001786
- tax-4 (Cyclic nucleotide-gated channel): (allele) WBPaper00041842
- Y48G1A.8: (allele) WBPaper00037841
